Myoclonus ataxia
Homo sapiens, Enrichr library Rare Diseases AutoRIF Gene Lists

Set type: genes associated with a disease
Resource: https://amp.pharm.mssm.edu/geneshot/

Genes (198):
NOS2, CTRL, GLUD2, TRIO, GCG, POLG, CTSF, NEU1, GDA, WFS1, RFX1, NOVA2, CLN6, KHSRP, IK, DNM1L, CACNA1A, MECP2, PFKL, MOS, TWNK, LMNB2, FUS, ATOH1, KCTD5,
SOX1, GML, NPC1, MAL, POLI, ADRA2A, SCARB2, ATN1, GOSR2, CA8, CD19, KIN, KCNC3, GFAP, AMH, SCD, DCN, NFYB, STS, ITCH, SOX6, TTPA, CDR2, STUB1, PAM,
SCNN1A, CTSB, ATP13A2, PRKCG, RARS2, TG, NHLRC1, NKX2-1, MFSD8, FAP, TYR, IGLON5, SCT, GAN, GAL, EIF2B2, MTHFR, PRKN, DNER, L2HGDH, AFP, MYC, AIP, SAT2, NPS,
RAD50, CASP3, MAK, VIP, SPG7, STAT1, PML, UCN, SMS, CTSL, UBC, PSD, C6, AP5Z1, CAD, INSC, SLC1A2, ZAN, CXCL13, AGA, KCNC1, MAPT, HP, PRICKLE1, SCN1A,
COIL, CLN3, CD4, CNTNAP2, PPT1, SCN1B, CYP19A1, TBC1D24, LIPE, FMR1, HTT, SGCE, KCNQ2, MT-ND6, FOLR1, MRE11, DPP6, RAN, DNAJC5, NUCLEOLIN, IRF7, GPI, PRNP, MYO7A, MALL,
CSTB, C5, ATP1A3, BET1, ECD, CBLIF, SETX, JAK1, ATM, AIFM1, NAV1, CELF3, SLC38A2, RIDA, AFG3L2, KCNJ10, RILP, CLN8, SRI, GSS, ARG1, SCN2A, SERPINI1, UBE3A, FH,
CACNB4, SACS, GAA, KCND3, ITPR1, CEACAM5, ALDH5A1, NOL3, KCTD7, LGI1, BCR, TBP, TF, PSEN1, POMC, CLN5, CA2, EPM2A, CTSD, GRN, EIF2B5, ACE, C4A, MYCN, TSHR,
TPP1, BID, SYNE1, DLG4, CBS, TPO, HLA-A, IL18, RFX3, HNRNPK, PRDM8, CYP2D6, CA1, EIF2B1, CHAT, COQ8A, NOVA1, PIP, CELF1, CIT, ZIC4, SEC22B, AIDA
